levodopa
Homo sapiens, DSigDB

Evidence: PubChem bioassay activity

Targets (16):
- MPHOSPH8 (M-phase phosphoprotein 8): Potency 7.5193 uM
- BLM (BLM RecQ like helicase): Potency 1.358 uM
- IL1B (interleukin 1 beta)
- TRA (T cell receptor alpha locus)
- DRD1 (dopamine receptor D1): Potency 8.1995 uM
- WRN (WRN RecQ like helicase): Potency 4.2943 uM; Potency 6.7016 uM
- UHRF1 (ubiquitin like with PHD and ring finger domains 1)
- MBD2 (methyl-CpG binding domain protein 2)
- CBX1 (chromobox 1): Potency 19.9526 uM; Potency 31.6228 uM
- POLK (DNA polymerase kappa): Potency 1.0 uM; Potency 11.9173 uM; Potency 22.3872 uM
- FEN1 (flap structure-specific endonuclease 1): Potency 3.7686 uM
- POLI (DNA polymerase iota): Potency 3.3587 uM; Potency 22.3872 uM
- PSIP1 (PC4 and SRSF1 interacting protein 1): IC50 0.52611 uM; IC50 0.66165 uM
- EHMT2 (euchromatic histone lysine methyltransferase 2): Potency 7.9433 uM; Potency 19.9526 uM
- POLH (DNA polymerase eta): Potency 7.5686 uM; Potency 31.6228 uM
- AR (androgen receptor): Ratio Potency (uM) 2.78822 uM
